medium-chain fatty acyl-CoA dehydrogenase activity
Sus scrofa, Gene Ontology annotations

Catalysis of the reaction: a medium-chain 2,3-saturated fatty acyl-CoA + H+ + oxidized [electron-transfer flavoprotein] = a medium-chain trans-(2E)-enoyl-CoA + reduced [electron-transfer flavoprotein]. A medium-chain fatty acid has an aliphatic tail containing 6 to 12 carbons.

Identifier: GO:0070991
Synonyms: MCAD activity
Parent terms: is a acyl-CoA dehydrogenase activity
Aspect: molecular function
Evidence codes: IEA electronic annotation

Genes annotated directly: enables, IEA (5):
ACAD11 ACAD9 ACADL ACADM ACADS
